Organism: Homo sapiens
Source: ChEA3 tissue library, other lower GI
Content: genes co-expressed with the factor in samples of this tissue

Co-expressed genes (300):
ZNF713, BNIP3P25, ZNF562, CTD-2554C21.2, ZNF559, BDP1, TTC34, INTS6, EYS, ATXN3, FAM228B, SFXN2, ZNF26, MECOM, ALG11, MYLK3, MDM4, SLC22A25, ZNF471, AGO3, ANKRD36, TTC7B, SPICE1, PCDHGA6, INSYN2A,
BAZ2B, SHPRH, RNF133, SLFN12L, PPP1R9A, KLRD1, CFAP69, TBC1D32, ZNF121, CNTRL, RPS15AP10, HELB, ODF2L, CTD-2301A4.3, XRCC2, METTL8, RP11-454F8.2, CCDC122, NOPCHAP1, EPC1, ZBTB43, CCDC30, MPV17L, ZNF570, POU5F2,
HNRNPA1P54, EFCAB6, RP4-633I8.3, ZNF292, CCDC171, CCDC144A, MMS22L, ZNF814, CCDC144BP, INTU, MED17, LINS1, ZNF200, LHFPL5, GDAP2, PLEKHA3, ASB3, EPPIN, SERPINA10, ZNF347, KCNB1, CYP46A1, CCDC169, TAMM41, USP8,
C4BPB, ATAD5, ANKRD36C, TEX9, ZNF480, NXNL2, EXOSC6, NAA35, RPAP2, NPAP1, RPSAP33, ZNF670-ZNF695, CCDC125, AC008072.1, CRPPA, MBD5, TBC1D7, AC000367.1, TMC2, EXPH5, STAU2, FGF13, HOOK3, GARIN6, AC079248.1,
DCLRE1C, CEP162, BICD1, HSP90B2P, ARL6IP1P3, RP11-597G23.1, ZNF264, ZNF844, KDM5A, FBXL2, CPLANE1, AP002962.1, RPS7P9, TMEM14DP, ZNF445, XXYAC-YRM2136_A.2, ILDR2, CCDC148, SSBP2, RNF168, ZNF430, IGFL4, POTEC, ZNF891, DNAH14,
ABC7-42391500H16.4, NPM1P33, PDE6A, KIAA1958, HSPD1P16, FBXL20, ANKRD26, RP11-190G13.4, PHIP, AKAP9, SPATA6L, MDM2, IGHV5-78, ADAM32, NAP1L4P1, ITK, ZNF333, KYNU, GLB1L3, MFSD1P1, TAL2, LCLAT1, RP11-15J10.8, CLN5, ZNF431,
TTLL5, GGTLC1, FSIP2, RP11-460N11.2, ZNF611, OR5G5P, MEIOSIN, RP11-124L9.2, RUFY2, SERAC1, DSG1, BOD1L1, AQP7P4, KATNAL2, CCDC144CP, DNAH7, SMAD2, MTRNR2L12, TAS2R64P, ZBTB37, PAXIP1, TEC, ATP6V0A2, RP11-157L3.11, GSTO2,
SPATA6, EDRF1, NAA15, RBM39, GPATCH2, ARL17B, ANKRD12, BPTF, SHOC1, SFT2D2, ZNF616, WHAMMP3, TRAPPC3L, FBXO15, MCPH1, MTRNR2L1, TPH2, CHD2, WTIP, TNRC6B, MIPOL1, CTD-2206N4.4, PREX2, CSMD3, KMT2E,
AS3MT, LDHAL6A, ZNF100, RP11-382J24.2, TAS2R30, SRD5A1, DYNC1I2P1, ZNF557, SLC60A2, ALPK1, CHMP1B2P, STK33, AP000769.1, RNF115, PPM1K, ZNF615, ZNF493, GADL1, CCDC90B, REL, RP11-532L16.1, TIGD1, CAPS2, GALR1, RP11-474L11.5,
LRRTM2, ZNF37A, SCAF11, CHD7, RP11-749H20.3, GCNT2, SANBR, AC159540.14, MYO9A, MTREX, DOCK7, ERVW-1, ZSCAN31, ZNF141, SSTR2, ZNF44, TOGARAM2, NSD3, ZNF382, GPR137C, SCART1, THADA, RP11-453N18.1, RP11-484L7.2, RP11-1264N5.1,
NEDD4, TRPS1, CEP57L1, RDH16, PEX13, ARIH1, ABRAXAS1, GSG1, ZNF619, MGA, RESF1, SPATA17, RNF180, CDKL5, ZNF451, ESCO1, CTD-2318O12.1, NOTCH2NLA, DRC8, DMAC2L, SPEF2, RP11-393I2.2, ZNF519, AL023806.1, RSKR,
KCNV1, NEMF, ST8SIA1, PHF14, PCM1, RNF138P1, TPRXL, C2CD3, PUS7L, TAS2R13, ZNF667, ZNF782, ARID4B, C6orf163, RP11-351O1.4, F2RL3, HERC4, GOLGB1, CTD-2063L20.1, GPR18, FRK, LONP2, CEP135, KMT2C, DYNAP

Transcription factor: ZNF250 (zinc finger protein 250)
